thrombocytopenia due to platelet alloimmunization
Rattus norvegicus, Alliance of Genome Resources disease annotations

Identifier: DOID:1587
Synonyms: auto-immune thrombocytopenia; immune thrombocytopenia; thrombocytopenia due to immune destruction
Parent terms: is a thrombocytopenia
Evidence codes: IEA electronic annotation

Associated genes (4):
- Itgb3 (integrin subunit beta 3): implicated via orthology, IEA based on ITGB3 (Hsa)
- Fcgr3a (Fc gamma receptor 3A): implicated via orthology, IEA based on FCGR3A (Hsa)
- Itga2 (integrin subunit alpha 2): implicated via orthology, IEA based on ITGA2 (Hsa)
- Itga2b (integrin subunit alpha 2b): implicated via orthology, IEA based on ITGA2B (Hsa)
